# GO0043161 proteasomal ubiquitin dependent protein catabolic process

Organism: Homo sapiens
Source: miEAA, miRWalk GO mature

microRNAs (106):
hsa-miR-92a-3p, hsa-miR-1296-5p, hsa-miR-615-3p, hsa-miR-505-5p, hsa-let-7c-5p, hsa-miR-181c-5p, hsa-miR-29a-3p, hsa-miR-324-3p, hsa-miR-128-3p, hsa-miR-138-5p, hsa-miR-521, hsa-miR-181b-5p, hsa-miR-141-3p, hsa-miR-122-5p, hsa-miR-222-3p, hsa-miR-320a-3p, hsa-let-7d-5p, hsa-miR-9-5p, hsa-miR-34a-5p, hsa-miR-125b-5p, hsa-miR-423-5p, hsa-miR-106b-5p, hsa-let-7e-5p, hsa-miR-425-5p, hsa-let-7b-5p,
hsa-miR-23b-3p, hsa-miR-1229-3p, hsa-miR-3200-3p, hsa-miR-19a-3p, hsa-miR-769-3p, hsa-miR-32-5p, hsa-miR-151a-3p, hsa-miR-21-5p, hsa-miR-199a-5p, hsa-miR-196a-5p, hsa-miR-106a-5p, hsa-miR-148b-3p, hsa-miR-215-5p, hsa-miR-186-5p, hsa-miR-204-5p, hsa-miR-449b-5p, hsa-miR-17-5p, hsa-miR-155-5p, hsa-miR-31-3p, hsa-miR-188-5p, hsa-miR-27b-3p, hsa-miR-26b-5p, hsa-miR-1-3p, hsa-let-7b, hsa-miR-192-5p,
hsa-miR-335-5p, hsa-miR-98-5p, hsa-miR-18a-5p, hsa-miR-30c-5p, hsa-miR-26a-5p, hsa-miR-455-3p, hsa-miR-877-3p, hsa-miR-296-3p, hsa-let-7a-5p, hsa-miR-484, hsa-miR-424-5p, hsa-miR-132-3p, hsa-miR-15b-5p, hsa-miR-7-5p, hsa-miR-99a-5p, hsa-miR-30a-5p, hsa-miR-450a-5p, hsa-miR-19b-3p, hsa-miR-124-3p, hsa-miR-200c-3p, hsa-miR-421, hsa-miR-10a-5p, hsa-miR-197-3p, hsa-miR-100-5p, hsa-miR-935,
hsa-miR-373-3p, hsa-miR-361-5p, hsa-miR-193b-3p, hsa-miR-217-5p, hsa-miR-181a-5p, hsa-miR-101-3p, hsa-miR-142-3p, hsa-miR-200a-3p, hsa-miR-30e-5p, hsa-miR-24-3p, hsa-miR-331-3p, hsa-miR-769-5p, hsa-miR-200b-3p, hsa-miR-221-3p, hsa-miR-361-3p, hsa-miR-18b-5p, hsa-miR-216a-5p, hsa-miR-1301-3p, hsa-miR-149-5p, hsa-miR-941, hsa-miR-330-5p, hsa-miR-16-5p, hsa-miR-30e-3p, hsa-miR-324-5p, hsa-miR-18a-3p,
hsa-miR-429, hsa-miR-130b-3p, hsa-miR-449a, hsa-miR-375-3p, hsa-miR-146a-5p, hsa-miR-103a-3p
